Organism: Homo sapiens
Source: DisGeNET, all sources
Class: Neoplastic Process

Score 0.3 or more (2):
NPM1, TYK2

Score 0.1 to 0.3 (1):
TNFRSF8

Score below 0.1, mostly text-mined (31):
ALK NCAM1 PDLIM7 ACSBG1 RAPH1 TNFSF8 CCR3 SATB1 B2M CD8A CCR4 FCGRT CXCR3 HLA-DQB1 IL1A IL1B IL1RN IL2 IL4 IL10 INS IRF4 KIT PDGFRA TIA1
CXCR4 SOCS3 TOX SMUG1 FOXP3 PRDM8

Disease: Lymphomatoid Papulosis
UMLS: C0206182
